Organism: Homo sapiens
Source: Harmonizome dataset Klijn et al., Nat. Biotechnol., 2015 Cell Line Gene Expression Profiles
Set type: cell line
Association: gene-cell line associations by differential expression of gene across cell lines
Measurement: gene expression by RNA-seq

High expression (995):
MAPKAP1, SMG9, RPS26, ZNF45, HNRNPUL1, ZBED11, WDR62, ODF2, POLR1G, OPA3, MAEA, XRCC1, MDC1, CCDC97, RBM42, LYAR, R3HDM1, CDCA4, ZNF221, CFAP70, DMAC2, ZNF283, DCAF4, IRGQ, GGN,
ERCC1, ZNF234, DMWD, GSK3A, PDCD5, GPATCH2L, ZNF519, PSMC1, XRCC3, TOMM40, DRAP1, B9D2, ZNF404, CEP89, FAAP24, LTV1, GUF1, TCP1, ERF, LOC728752, TBP, MYBL1, POLR2D, FRYL, KMT2B,
DHX38, TRAF3, DNAJB6, ZNF225, SYNCRIP, HAUS5, ZNF850, EIF4H, CCNK, MCRS1, MMS22L, UBA2, ZNF23, PROSER3, TWF1, CFAP57, NRDE2, RRS1, COPS5, CLPTM1, RPL9, WDR20, RIPK1, ZNF224, HSP90AA1,
MAP3K7, ZNF574, SUPT5H, ZNF664-FAM101A, KPNB1, ZNF507, CAPNS1, POMT2, FBXO17, KNSTRN, C8orf58, ANAPC4, LRCH3, MCM7, LOC100379224, PSMD8, DHX16, TEDC1, CEP43, PAK4, ZNF565, RFWD3, CUL7, LTBP4, ZNF566,
ARID2, ZNF180, TARBP2, EGLN2, RPL7, LOC100507462, PAF1, FTCD, ZNF732, GNPDA2, PSMB1, MTFR1, CCDC74A, ZC3H18, NMNAT1, ZNF529, TTC7B, TMEM91, UTP18, PSMC4, ZFP30, FBL, POMT1, TBCB, PPIL4,
TTK, HNRNPL, MAP3K14, ZNF284, GEMIN7, PDCD2L, C6orf120, CSPP1, TIMM50, ZNF585A, ZNF235, NOL7, RAB4B-EGLN2, PHLDB3, PLAUR, ZSCAN26, KHDC1, PDCD2, ZNF227, NFKBIB, POM121C, ZNF875, PBX3, TACC3, FAM161B,
POP4, LAS1L, EBNA1BP2, CFAP418, FBXO43, XKR9, MARK3, RBM25, JADE2, ZNF607, CLASRP, MRPL18, U2AF1L4, EID2, SAMD4B, FAM193A, SNORD96A, ELOC, UVSSA, NSD2, AKT2, ZNF222, PKN3, PSMD7, PMS2P1,
MEIOC, RELB, TEAD4, LIAS, YAF2, BOD1L1, AFG3L1P, SERTAD3, DICER1, ERCC2, ALKBH1, LOC100129361, RGS20, C19orf47, C9orf40, SNRPD2, ZNF599, RPP40, YJU2, CPM, DYNC1H1, LINC00938, TPX2, MTO1, ORC3,
KLC3, ZNF573, POLR2I, VCPIP1, ZNF367, PSMD14, TAF6, AXL, CNTROB, MAP3K14-AS1, SCARNA12, NUP153, DPF1, TCF25, ALG10B, LOC731605, CDK10, TRMT61A, PKP4, BUB1, PRX, CCHCR1, FUS, LSM14A, MIR4745,
GNL1, COQ8B, SAP130, ZNF383, PHF19, ZCRB1, MRPS12, REPS1, FBXO5, PTBP1, LOC100506314, NPM1, KLHDC4, CIBAR1, ZNF576, SH2D5, CLBA1, NDC80, OTUD6B, LOC100293044, ZNF300, ZNF230, BBS10, VCP, GARRE1,
SPOUT1, NUDC, PPHLN1, RPF2, EVA1B, ZNF839, BRD8, TBC1D32, DMPK, ZC3H14, NOXRED1, MRFAP1, FBXW5, SPDYE3, NPFF, ZNF302, TECPR2, CCDC124, EIF2B2, SPDL1, PA2G4, NOP2, HOXC6, RMDN1, ZNF689,
ZDHHC18, KIF18B, NUDT19, GPAT2, NIPA1, CCNB1, STAG3, PHACTR4, CIC, KCTD15, IMPA1, SNX14, PPP4R4, ZNF780A, VPS52, DDX24, RABEPK, NME9, LIN37, ZFYVE1, URI1, SMARCAL1, USP5, VTA1, PRH1-PRR4,
TRIM59, TMEM88, PLEKHG2, HSP90AA4P, MDN1, SPATS2, ZNF226, SIX5, SPRED3, NUMBL, DCAF16, M1AP, ABCF1, PAPOLA, OCIAD1, MYG1, RB1CC1, SHKBP1, NCAPD2, NOP14, LAP3, SNHG10, ANAPC13, ATXN3, PRR11,
CINP, DPP9-AS1, PSENEN, ARHGAP33, TDP1, REXO4, LY6G5B, CIZ1, NUP43, KCMF1, TAF9, MAP2K3, LIN52, ISYNA1, MARCHF3, HTR7P1, WDR46, IFT122, SNW1, PSMG4, TNIP2, SPAG9, KLC1, EIF2S1, WDR33,
XPO5, CDCA3, ZNF527, SGTA, RARS2, DPP9, ARL6IP6, TTLL9, LETM1, TRIM27, CTU2, YLPM1, RNF40, UBE2K, ERCC6L2, RPL13AP20, SMS, RFC1, KXD1, ODAD1, AHNAK2, PROSER2-AS1, POM121, MBLAC1, RWDD1,
RPS19, COX7A1, ZNF260, CHRNB1, EPG5, ZNF461, EIF3G, AFG1L, NCAPG, MEPCE, PSMC5, EIF3K, GRPEL1, DCAF15, IMP4, SMPD4, HTATSF1P2, ZNF526, DBF4B, ADAT2, ANKRD19P, BCYRN1, EMG1, ATN1, CD2BP2,
ATXN2, CEP57L1, RTEL1, UAP1, KATNA1, HDGFL2, RNF32-DT, C8orf44, PRR19, C6orf136, BTN2A1, FANCA, WRNIP1, SF3B5, EIF5, ERCC3, TTC21B, CDC40, WHAMMP3, CLSPN, ZNF57, OIP5, FERRY3, KNL1, MTFR2,
DPY19L3, AKAP12, ZNF585B, MOK, DEDD2, CDC34, EME1, AHSA1, COIL, HBS1L, ZNF30, LINC00662, AMMECR1L, RPS16, EEF1A1, SART1, PRKDC, LMNB2, LOC100507424, ABT1, ZNF546, MCM9, PRDM10, POTEKP, USF2,
NELFA, SENP1, CCDC77, TMEM67, SMIM13, ZCCHC4, CEP162, EIF3J, LOC100506860, NAIF1, DNAJC9-AS1, HABP4, TULP3, MRTO4, TGFB1, PSMB7, CPNE7, ZFR, UQCC1, STAG3L2, ZFYVE26, MED29, GLIDR, SLC35D2, SRCAP,
BUD23, PLEKHA8P1, MIR3655, ATP8B3, LIPE, KIF4A, FBXL14, STRAP, POLR1E, EXOSC5, DLGAP1-AS2, MRPS28, ZNF567, HNRNPH1, VASP, ARMC1, DTNBP1, TTC28-AS1, SRRM5, CDT1, ZNF181, WBP11, FTSJ3, TRIM39-RPP21, CRIPAK,
CCDC86, SRRT, SLC2A13, NPHP1, CTBP1-DT, ZNF420, USP16, VTI1B, PAPLN, NDUFA12, ERCC6L, GPATCH1, FCGBP, ZNF428, RRP1, CDK11A, VKORC1L1, PWP1, SNX16, TAF8, FOXM1, C6orf52, RIF1, DNAJC2, NPR2,
GTF2H4, HNRNPA1, ACTRT3, RUVBL1, ZNF778, FMNL3, NAP1L1, ELK3, EID2B, MED12, CENPBD1P, NUDCD2, DNMBP-AS1, DDX31, MCIDAS, ANKRD27, GJC1, DXO, RPS10, PRP4K, DNMT1, MYO1C, NOP14-AS1, CDK7, MMADHC,
E2F5, FOSL1, LATS1, PLD3, METTL21A, NOSIP, APTR, SENP6, SIPA1L3, CASTOR3P, SAMD15, ZNF146, FLNC, LRWD1, MEIOB, UBR7, DDX12P, FAHD2CP, BAG6, NTMT1, HNRNPM, ZNF696, RPS10-NUDT3, CLDN20, BOLA2,
ARHGAP11A, ZNF276, GTF2A1, TRAF1, LARP1, BIRC3, C18orf54, CNBP, HIRA, TGS1, DCTN1-AS1, SEPTIN10, DENND5B, PTPN21, RBM44, RPAP3, RPL13P5, FAM135A, TAS2R20, MTOR, C20orf96, SIVA1, RECQL, INPP5E, KCNH3,
SNORD14E, ZNF391, MSANTD3, GFOD3P, CCDC88A, CCT2, TMEM242, CDC20, SNORD14C, POLE3, MCM4, PWP2, MACF1, TBC1D1, HNRNPK, PXN-AS1, DYNLT2, QRSL1, WDR59, TSPYL4, MICB, SNORD101, RPL23AP7, NT5E, TOMM5,
SNORD54, ZNF318, TRIM39, SLIRP, RAB28, IGF2BP1, CAPRIN2, REXO1, BRAT1, ATG5, MTRF1L, CCDC22, HCG25, MAP3K15, FBXO30, ZNF384, KIF23, PTGES3, C8orf44-SGK3, BRF1, RABGEF1, NUDT1, YY1, HSP90AB3P, BYSL,
GAK, RHNO1, SNORD14D, CFAP251, ZNF335, SLAIN2, RPL17, PRRC2A, SSBP4, KMT2D, NFKBID, DAZAP1, RBMS1, SNORA17A, SRF, QPCTL, LOC554249, PM20D2, KIF17, CTBP1-AS, PSEN1, ACTMAP, CACTIN, LOC100630918, LOC100652999,
CLTA, TRMT1, FKBPL, FCF1, USP45, DPH7, YBX2, ZNF354B, WTAP, PIN4, NEK10, NECTIN2, LOC145694, MYH15, TTLL5, GLRX5, RNF4, PCNT, KARS1, CCDC59, TMCC1-DT, FAM120B, BCL6B, LOC100286925, PCGF6,
GXYLT1, GNL3L, ANAPC1, NECAP2, RTBDN, KIRREL2, FLII, RPS20, AP4M1, SYCP2, MRPS23, CSNK1A1, EFHC1, UTRN, PEX14, MYLK2, YTHDF3, DFFA, MRPS18B, CDC42BPB, DYNC2H1, RAD51AP1, ATF7, EML2-AS1, RAB11B,
PLA2G4C, RNF44, MTCL3, NLRP1, TIMM13, RNMT, ZKSCAN5, CDC37, ERRFI1, DNAAF5, UBE2V2, CENPA, RMND1, CHMP1A, BCLAF1, CCDC162P, ZNF699, SARS2, CWC27, CACTIN-AS1, SYNGR3, PRR13, TCEA1, RALBP1, KCND1,
IWS1, LOC150776, DARS1, ASXL1, MIR1181, FBRS, POP7, PDAP1, CCDC137, BAZ1B, PPP4R1, DSTNP2, PLCB4, ERMARD, LOC100507507, FAM184A, TXNL4B, CCDC93, SMC2, SAPCD1, SFSWAP, HSF1, SNORD36A, SENP3-EIF4A1, HDAC7,
MIR4690, GAPDHS, SPG7, PEX1, BCKDHA, FBXL5, PHB1, ATP6V1D, SLC4A8, LOC100506124, KPNA4, SLC13A3, CPSF1, KPNA5, CKAP2L, SNORD87, ZNF76, MIR943, AKT1, C2CD5, MERTK, KIF21A, MAPK6, DEF8, VARS1,
ITGAM, TOP3A, GON7, RNF216, POMZP3, DNMBP, CEP192, TMEM14B, ALKBH6, TEX10, MRPS2, CFAP69, TADA2B, RIOX1, ESPL1, CDV3, LRFN3, TAF1B, NUP188, LOC100133091, LOC100507634, SBDSP1, MICA, HAUS3, FOXJ2,
ENTR1, WDR5, RTEL1-TNFRSF6B, APBA3, PEPD, IQUB, PABPC1, BAIAP2L1, OVOL3, ASIP, TCOF1, PAK1IP1, ATXN1L, WDR35, EEF1E1, ADGRG6, GTF2F1, DCTN2, RPP21, LOC100505932, ERBIN, TSR2, C1QTNF12, ZFP14, SSU72,
RBM12B-AS1, SLC4A7, PABPC4, DAXX, RNASEH1-DT, HMGN4, NFKB2, HDAC2, RAB11B-AS1, NSMAF, RCC1, CEP250, CEP128, LAMA2, SMCHD1, KLRA1P, MTA1, MC1R, RACGAP1, MAK, ZNF184, TUBB6, FGF7P3, PDS5A, LOC100507033,
DENR, GMNN, HMGXB3, PHC1, CABYR, RUBCN, POLR2A, NUDCD1, ADSS1, LAG3, SLC4A1AP, FEZ2, KIF24, ALG10, PROB1, CACNB4, ZNF721, SETD1A, PACRGL, NUP107, PTPRF, CCT6A, WASHC2A, TMEM158, GLDC,
DOHH, DAPK3, VPS33A, ZFAND1, SMURF1, CLIP3, GPKOW, LOC286190, KRI1, ILF3-DT, NEMP1, HCG11, SGK3, EID3, PEX2, AP1M1, SNRPC, PRPF4, PPP4R3A, PPWD1, PLBD1, SNF8, LOC100506844, RARS1, DEMA1,
AREL1, LRRC59, ZBTB24, EIF4A1, EIF2AK4, SMAP1, PNISR, DYRK1B, KDM1B, TBKBP1, FIG4, C1orf216, MAGOHB, WTIP, FABP5, SERTAD1, ZCWPW2, TRMT44, FBXL4, DEK, TEX56P, PPM1G, SP2, KCTD7, ELP5,
RFLNB, RC3H2, USP10, TIMCC, ZNF780B, RSPRY1, COA8, SMG5, TCERG1, KRR1, ZNF655, ACTN4, IFT22, HOXB7, GMPS, POLR1C, MTIF2, ECHDC1, ZGLP1, H2AC11, PPP1R35, EXOSC10, MRPL34, HOXA-AS3, LOC100128653,
PHF7, FBXO27, LOC100288637, PBDC1, GUCA1B, SUGP2, AHI1, F2RL1, ZAN, LOC283887, C2orf76, RUSC2, ZCCHC9, PEMT, PILRB, MGA, NUDT7, GYG1, CHRAC1, DHODH

Low expression (594):
HUS1, TMEM41B, ZNF561-AS1, RPPH1, ZNF784, SLC5A2, MSRB2, METTL14, REM2, LGALS8-AS1, RUSF1, FANCF, UBE2E1, ARHGAP30, MESD, EXOC4, USP46-DT, PELI3, LOC100130093, LOC284837, SMYD3, MIPEPP3, IGSF8, PDXDC1, ADCY4,
HIBADH, PPP1R15B, TXNIP, ZSCAN16, TMEM254, SNORD103A, XBP1, APOBEC3A, JMJD4, BEST1, CRADD, GDPD5, TMEM167B, TAPT1-AS1, SH3TC1, FRMD4B, DLEC1, KMO, SPTY2D1, PLCH2, AHCYL1, ARHGAP42, FAM149B1, DHRS4L2, PRDX2,
CREG1, EIF2AK3, RAB20, SLC29A3, LGALS8, TAF10, DHRS4L1, ARL8A, SLCO3A1, TSC22D3, CA14, MYD88, GRB10, MIR630, DHRS4-AS1, C1orf74, DHRS13, DEXI, CIMAP2, ZBTB45, SENP8, PIPOX, CEBPB, TMEM179B, COG2,
ATF6, IDH2, LOC100131373, RNF187, LOC100289495, FTH1, GUK1, ACBD6, DNAJC3, LGALS9, TMEM141, MYPOP, MISFA, TMEM254-AS1, LOC100506679, PLB1, LRIG3, VMAC, TMEM9, IFITM10, FAM20A, S100A6, COP1, SSR4, KRT10,
CABLES2, PLXNA2, RUNDC1, UBE2F, ZNF460, EDEM1, CDH23, GPNMB, FCMR, PLCB2, ZNF350, CLCN4, ARL8B, PDE6G, UBA6-DT, RNA28S5, RBBP5, RSPH1, C1R, FAM107B, ASB13, THEM6, DNAJC12, DCAF11, TRAF3IP2,
NDUFA3, ATP6V1B1, ZNF628, RETREG3, IRF2BP1, CDC42SE1, AEBP1, HARBI1, LOC642361, TNFSF13B, EIF4E3, PROZ, NEDD9, ZDHHC24, MAST4, NAGLU, TBC1D10C, ACBD3, TSNAX-DISC1, NAAA, P4HTM, COPA, TSNAX, TSPAN18, DHTKD1,
NIPSNAP2, PPP1CB, DUSP4, FUT1, LOC100505564, PHOX2A, TRAF3IP3, NAPA, DORIP1, CXXC5, HGSNAT, CARS2, OAS1, KLHDC9, PTGS1, JPH4, SLC37A1, PEDS1, ABHD17C, ARF1, ADIPOR1, APH1A, TRMT10B, MT1F, ALPK3,
RABL2B, EFNA4, RNPEP, NR4A2, ARFIP1, BORCS7-ASMT, PTPRU, LOC100653137, TRIM34, DHRS4, SMARCE1, ZC3H11A, PLAAT4, MMP15, LINC01134, CYB5R2, ATXN10, TMEM86A, OPN3, LOC100510710, GPX1, RBM47, TSPAN7, KCNJ13, NUDT18,
GJA9, TIMM10B, TST, STAT5A, FRY, SCARNA9, AKR1A1, SNN, SLC25A39, STAT4, EP300, TENT5C, SEC24D, TMEM59, LONP2, MYO1D, RSBN1, PRR34, GOSR1, FIGNL1, PRR34-AS1, TMEM165, STAT5B, ABHD12, RNF141,
MT-TN, MPZ, STON2, CD46, PYROXD2, LTC4S, NSL1, GBA1LP, FBXW4, CEPT1, DGCR6, CDK2AP2, UFC1, SHROOM2, KAT14, RYBP, RASGRF1, MIR4647, GOLPH3L, PSTPIP1, DHRS12, SNORD42B, HPS6, LOC100129104, BAMBI,
SNORA71E, PRMT2IP, JOSD1, MTRNR2L8, RARA, EXOC8, ZNF862, ATP11C, SMDT1, MRPL55, PHLDA3, SLC10A7, EXOC3L1, NLRC4, ANAPC16, SLC12A8, SDF2, ARIH1, APOBEC3B, HERPUD1, IFT46, COMMD10, PYCR2, RAB33B, TUBA4A,
NUFIP2, CDS2, RAB17, SMARCA4, ATXN7L3, METTL25B, MOB2, KALRN, TSPAN14, LENG9, PTK2B, DDC, BTBD18, NDRG1, ELF1, MIR4742, LIPH, ADO, MIR210HG, PANK1, THOC7, NENF, TMEM134, IRS2, NAPA-AS1,
TTC13, RAB3GAP2, OTUD1, AKR1C3, TNFRSF19, NCF2, TOMM20L, SUMF1, TMEM186, BTD, SCARNA2, OST4, PSEN2, TRIM11, MYO18A, RHBDL2, PSD4, PRICKLE2, POLR1D, DCUN1D3, LBH, MBIP, B3GNT2, CSTF2T, TLNRD1,
ITFG1, UBE2MP1, MRPL17, TFEB, CDCP2, MLX, MIR1244-1, SERINC2, SND1, TM9SF2, ZNF774, MAP3K8, KAZN, MX1, FADD, PRAG1, FUNDC2, SLC9A8, C10orf143, TRAF4, COPB1, KLLN, ITIH4, PRODH, TRIM2,
LRRC41, ANXA7, GALNT12, LOC100132215, CTPS2, PDXK, ACSM3, GGPS1, PSME1, LAMTOR5, FAM20B, CASS4, LASP1NB, STX6, EOLA1-DT, ERP44, JTB, GYS1, SNAP47, ZNF324B, PELI2, FLT3LG, LOC100506248, ADAM15, B4GALT1,
TOR1AIP2, NHS, MCEE, ODR4, ZNF812P, RAB2B, MAPKAPK2, ARPC5, NECTIN1, KANK1, COX18, PIK3C2B, NIM1K, PPIP5K1, TMT1A, GSPT1, THTPA, KLHL26, TMEM51-AS1, CDK18, SLC18A2, RALGPS2, ZDHHC13, SLC45A3, FHDC1,
RDH14, MYCL, CSF1R, LINS1, PPP1R12B, TAF5L, ABAT, ASAH1, BAIAP2-DT, TSG101, SYVN1, KIAA1614, MR1, PDZK1, ADNP, TRIM22, ST3GAL1, MIR3620, PARP10, RPLP0P2, TNS1, LTBR, CCDC149, BCDIN3D, SARAF,
CASP10, SLC7A8, GRK2, VEGFB, RABL3, ARF6, SNX29, FLOT2, ACSBG1, PEX19, GRN, ZNF195, SPOCK1, MACO1, DCXR, TRPT1, DNAJC1, CA12, HSH2D, AMBRA1, TMEM80, CAPG, MAP2K6, PDIA3, KCP,
UBL4A, EPHX1, ABCC1, TSPAN3, HSD17B12, CHPF, MT-TK, MT-TV, TXNDC11, TMEM164, INTS7, CRELD2, HAX1, TMEM106B, PALB2, DYDC2, CHID1, RNASEL, SELENOF, EGLN3, PYCARD, TMEM238, CRBN, TNFSF12-TNFSF13, TNFSF10,
AASDH, SULT1A1, PLXNB3, HVCN1, TRANK1, TRAPPC9, HKDC1, B4GALT3, LIMK2, COA3, ZFAND6, PDZD2, CBLB, CDKN2AIP, CBX4, SLC44A1, HSPA5, NOL4L, EFNA3, ZNF395, ZNF503, SNHG33, IGIP, MIEN1, LAMP2,
PTPN7, GDAP2, FAM89A, NUDT4, FABP6, NOMO3, ZBTB7B, SNX13, RETREG1, C1orf56, THRA, TLR9, MIR658, HAGH, LOC100505666, DLG3, BDH1, OCEL1, TMEM97, OCIAD2, ZDHHC6, IDH1, VEGFA, IPO9, MARVELD2,
MIA3, ZBTB22, H1-4, ADCY7, EPHB3, ACTR1B, GSEC, TMEM260, RCE1, PYCARD-AS1, GMPR, ZNF223, FHIP1B, STARD7, PDE5A, IFT20, CD109, LNX2, REEP3, TVP23A, SLC39A11, LOC100287896, LOC440600, MDH1, SELENBP1,
TINF2, LOC100288846, DAPK1, SVIP, LYPLAL1, MSMO1, IVNS1ABP, ORMDL2, CYP27A1, NET1, ZNF263, SIPA1L2, SEL1L3, FUT2, CBR4, RBM4B, NAT1, PEX13, STAR, LOC100508782, CBX3, C6orf132, PEX11A, GGNBP2, LOC652276,
ZNF500, INPP5J, UBAC2-AS1, CD27, HR, MIR1182, JAKMIP3, LAMTOR1, ARRDC4, BECN1, ARHGEF7, NIT2, SLC35A5, SLC25A34, NARS2, N4BP1, LINC01547, ARID5B, LIPT2

Set: NCI-H1299
